DUXA (double homeobox A)
Homo sapiens, DoRothEA, low-confidence levels D and E

Confidence scale: A (highest, curated) to E (lowest, predicted from motifs or co-expression)

Confidence E, positive mode of regulation (423):
A2ML1 ABI3BP ACSL5 ACSM5 ACVR1C ADAMTS9 ADGRG6 AGBL2 AK2 ALDH3A2 ALLC ALYREF ANAPC11 ANG ANK3 ANKRD1 ANKRD17 ANKRD54 ANO3 ANO4 AOC1 APBB1 API5 ARAP2 ARHGAP10
ARHGAP26 ARHGAP32 ARL13A ARMC8 ATF7IP ATP6V1E2 ATP6V1H AXIN2 BABAM1 BANP BCAS2 BCR BDH1 BLTP1 BMP10 BOD1 BRD10 BRDT BRINP2 BRIP1 BTBD8 BTF3 C3orf80 C9orf153 CALHM4
CARD14 CASP6 CASP7 CCDC171 CCDC18 CCDC30 CCL20 CCNB3 CCNL2 CD200R1 CD3G CDC14B CDC25B CDK8 CEP350 CHD2 CLK3 CLPSL1 CMPK2 CMTM6 CNGB3 CNTRL COXFA4L3 CPEB1 CPEB3
CPLANE1 CPLX4 CPNE4 CRISPLD1 CSRP1 CST8 CTNNBL1 CXCL13 CYBRD1 CYP19A1 DBX1 DCAF8L1 DCP1B DDX56 DDX60 DDX60L DIABLO DIO2 DMD DNAH9 DNAI7 DNAJC12 DNAJC6 DRD3 DUSP28
DYSF DZANK1 EFCAB5 EGLN1 EIF3A ELF1 ELMO1 ELOA2 EML5 ENPP2 EPB41L4A EPCIP ERMP1 ESYT2 ETFRF1 EWSR1 FABP5 FAM170A FAM178B FAM32A FAM3D FAU FBF1 FBXL5 FIGNL1
FILIP1L FPR2 FRG2 FRG2B FRG2C FRMD3 FRMD5 FRMD6 FSHB FYB2 G6PC2 GABRB3 GALNT7 GCNT4 GGT6 GIGYF2 GNGT1 GPBP1 GPHB5 GPX3 GRB2 GRM8 GSN GTF2F1 GUCD1
H1-3 H2AC25 H2BC26 H2BC5 H3C12 H4C11 HACE1 HAP1 HAS1 HBP1 HDAC6 HDAC9 HECTD4 HECW2 HFM1 HLA-DQA2 HMCN1 HMOX2 HNRNPL HPX IFRD1 IFT81 IGFL3 IGLL1 IL2RA
IL36B ILF2 IPO5 ITGA4 ITGBL1 IVNS1ABP JARID2 KCNJ13 KCTD5 KIF13B KIFAP3 KMT2E KRTAP11-1 KRTAP20-2 KRTAP6-1 LAMA4 LAMTOR3 LATS2 LCA5L LECT2 LGALS3 LIG4 LILRB4 LIMS1 LIMS3
LIPF LIPN LMOD2 LPAR1 LRRC49 LRRC4C LYZL4 MACF1 MACIR MACROD2 MAOB MBTPS2 MDS2 MEMO1 MEPE MICU1 MPDZ MPHOSPH8 MPRIP MR1 MTFR1 MTHFD2L MTMR1 MTMR10 MTRF1
MYB MYEF2 MYH1 MYO7A MYOT MYPN NDUFA2 NEB NETO1 NFE4 NKTR NOD1 NPEPPS NPLOC4 NR5A2 NSUN7 NTAN1 NUP188 NUP54 ODAD2 ODAM ODF4 OPRM1 OR10AG1 OR10T2
OR13G1 OR1A2 OR2A25 OR2T6 OR2W1 OR3A3 OR4D1 OR4D6 OR4K5 OR52J3 OR52R1 OR56A1 OR6F1 OR6P1 OR6X1 OTOA PABPN1 PARK7 PARP15 PCGF1 PDE6B PDE6C PDHB PELI2 PHACTR3
PHF20L1 PHKA2 PHOX2B PIEZO2 PKLR PLEKHA6 PLS3 PMPCB PMS1 PNN PNP PNRC1 POLR3E PPP1R11 PPP5C PRAMEF4 PRAMEF5 PRAMEF6 PRAMEF7 PRAMEF8 PRAMEF9 PRKCH PRKD2 PRR20C PRR20E
PRR23D1 PRRG4 PRTG PSKH2 PTPRR RAI14 RALGAPA2 RBBP6 RBM7 RBMXL2 RDH12 REPS2 RERGL RFC4 RFPL4A RFPL4B RNASE4 RNF126 RNFT2 RPA3 RRM1 RWDD4 RXRA RXRG SCAF11
SDR16C5 SEC14L1 SETD4 SGIP1 SH3TC2 SHC1 SIRT2 SLC13A3 SLC24A4 SLC2A2 SLC39A10 SLC4A5 SLC5A8 SLC67A1-AS SLC7A5 SNUPN SNW1 SNX31 SON SORL1 SOX5 SPAG9 SPATA19 SPIN3 SRGAP3
SRSF3 SRSF8 STAP1 STARD6 STIM2 SULF1 SUPT3H SUSD2 SVIL TAFA1 TANC1 TAOK3 TAPT1 TCAF1 TEX10 THAP3 TIPARP TLE3 TLL1 TM4SF1 TMEM131L TMEM232 TMEM244 TMEM33 TMEM71
TMTC1 TNFRSF21 TNFSF15 TNFSF4 TNIK TNP1 TNPO3 TOE1 TPK1 TRAPPC9 TRDMT1 TRIM48 TRIM49D2 TRIM51 TSPYL1 TSTD3P TTC3 TTN UBAP1L UGT1A6 UQCC1 USP3 USP7 USP8 VCL
VIP VPS41 VRK2 VWA3B WDPCP WDR17 XIRP2 XXYLT1 ZBED8L ZDHHC22 ZEB2 ZFHX4 ZFP64 ZMAT2 ZNF436 ZNF449 ZNF534 ZNF544 ZNF573 ZNF610 ZNF639 ZNF644 ZNHIT3
